Tumor necrosis factor receptor member 25 (TNFRSF25)
Therapeutic Target Database, clinical trial target

Gene: TNFRSF25
Synonyms: Apo-3; Apoptosis-inducing receptor AIR; Apoptosis-mediating receptor DR3; Apoptosis-mediating receptor TRAMP; Death receptor 3; Lymphocyte-associated receptor of death; LARD; Protein WSL; Protein WSL-1
Function: Receptor for TNFSF12/APO3L/TWEAK. Interacts directly with the adapter TRADD. Mediates activation of NF-kappa-B and induces apoptosis. May play a role in regulating lymphocyte homeostasis.

Drugs by highest clinical status
Phase 1: PTX-35
